Organism: Homo sapiens
Source: Enrichr library BioPlex 2017
Set type: proteins that physically interact with the named protein or belong to its complex
Resource: http://bioplex.hms.harvard.edu/

Genes (26):
- C1GALT1C1 (C1GALT1 specific chaperone 1)
- EDA (ectodysplasin A)
- ERGIC2 (ERGIC and golgi 2)
- ERGIC3 (ERGIC and golgi 3)
- EXTL2 (exostosin like glycosyltransferase 2)
- GP1BB (glycoprotein Ib platelet subunit beta)
- GPD2 (glycerol-3-phosphate dehydrogenase 2)
- HMOX1 (heme oxygenase 1)
- LEMD2 (LEM domain nuclear envelope protein 2)
- LTAP1 (lipid transport auxiliary protein 1)
- MGAT5 (alpha-1,6-mannosylglycoprotein 6-beta-N-acetylglucosaminyltransferase)
- RMDN2 (regulator of microtubule dynamics 2)
- SGPP1 (sphingosine-1-phosphate phosphatase 1)
- SLC4A2 (solute carrier family 4 member 2)
- SLC67A1 (solute carrier family 67 member 1)
- SLC9A6 (solute carrier family 9 member A6)
- SPPL3 (signal peptide peptidase like 3)
- ST7L (suppression of tumorigenicity 7 like)
- STX4 (syntaxin 4)
- TAOK2 (TAO kinase 2)
- TMEM179B (transmembrane protein 179B)
- TMPPE (transmembrane protein with metallophosphoesterase domain)
- TMX2 (thioredoxin related transmembrane protein 2)
- VANGL2 (VANGL planar cell polarity protein 2)
- VAPB (VAMP associated protein B and C)
- ZDHHC17 (zDHHC palmitoyltransferase 17)

Set: SLC39A8
